Organism: Homo sapiens
Source: Probes & Drugs

Targets (7):
- CHRM1 (cholinergic receptor muscarinic 1): inhibitor; biochemical pActivity 8.92
- CHRM2 (cholinergic receptor muscarinic 2): inhibitor; biochemical pActivity 7.5
- FTL (ferritin light chain): biochemical pActivity 4.7
- POLB (DNA polymerase beta): biochemical pActivity 6.8
- PRCP (prolylcarboxypeptidase): biochemical pActivity 7.58
- SIGMAR1 (sigma receptor chaperone 1): biochemical pActivity 7.7
- SLC6A3 (solute carrier family 6 member 3): biochemical pActivity 5.28

Compound: CARAMIPHEN
